# BIOCARTA_EOSINOPHILS_PATHWAY

Organism: Homo sapiens
Source: MSigDB C2, Enrichment Map gene sets

Genes (10):
- CSF2 (colony stimulating factor 2)
- IL3 (interleukin 3)
- IL5 (interleukin 5)
- CCL11 (C-C motif chemokine ligand 11)
- CCL5 (C-C motif chemokine ligand 5)
- CCR3 (C-C motif chemokine receptor 3)
- HLA-DRB5 (major histocompatibility complex, class II, DR beta 5)
- HLA-DRB4 (major histocompatibility complex, class II, DR beta 4)
- HLA-DRB1 (major histocompatibility complex, class II, DR beta 1)
- HLA-DRB3 (major histocompatibility complex, class II, DR beta 3)
